Organism: Homo sapiens
Source: Enrichr library Transcription Factor PPIs
Set type: proteins that physically interact with the named protein or belong to its complex

Genes (17):
- TP53 (tumor protein p53)
- KCTD1 (potassium channel tetramerization domain containing 1)
- GPR22 (G protein-coupled receptor 22)
- ELAVL1 (ELAV like RNA binding protein 1)
- IKBKB (inhibitor of nuclear factor kappa B kinase subunit beta)
- CITED2 (Cbp/p300 interacting transactivator with ED-rich tail 2)
- NR1I2 (nuclear receptor subfamily 1 group I member 2)
- KDM5B (lysine demethylase 5B)
- BRCA1 (BRCA1 DNA repair associated)
- ZFAND4 (zinc finger AN1-type containing 4)
- CITED1 (Cbp/p300 interacting transactivator with ED-rich tail 1)
- SUMO2 (small ubiquitin like modifier 2)
- UBE2I (ubiquitin conjugating enzyme E2 I)
- UBC (ubiquitin C)
- MYC (MYC proto-oncogene, bHLH transcription factor)
- CITED4 (Cbp/p300 interacting transactivator with ED-rich tail 4)
- CCNG1 (cyclin G1)

Gene set: TFAP2C
